GO term: endosome membrane tubulation
Species: Gallus gallus
Database: Gene Ontology annotations
Description: A membrane tubulation process occurring in an endosome membrane.
Identifier: GO:0097750
Synonyms: endosomal membrane tubulation
Parent terms: is a endosome organization; is a membrane tubulation
Aspect: biological process
Evidence codes: IBA biological aspect of ancestor; IEA electronic annotation

Genes annotated directly (4):
- SNX5 (sorting nexin 5): involved in, IEA
- TMCC1 (transmembrane and coiled-coil domain family 1): involved in, IBA; IEA
- SNX1 (sorting nexin 1): involved in, IEA
- MICALL2 (MICAL like 2): involved in, IEA
